Organism: Homo sapiens
Source: Harmonizome dataset Pathway Commons Protein-Protein Interactions
Set type: interacting protein
Association: protein-protein associations from low-throughput or high-throughput protein-protein interaction data
Measurement: association by data aggregation

Genes (2720):
AAK1 AARS1 ABAT ABCD1 ABCD3 ABCE1 ABCF1 ABCF3 ABLIM1 ABLIM3 ABO ABR ACAA1 ACACA ACAD9 ACADM ACADVL ACAP2 ACAT1 ACBD5 ACE ACIN1 ACLY ACO2 ACOT11
ACOT13 ACOT8 ACOX1 ACP1 ACSL3 ACSL4 ACSL5 ACSS2 ACTA1 ACTA2 ACTB ACTBL2 ACTC1 ACTG1 ACTG2 ACTL6A ACTN1 ACTN2 ACTN3 ACTN4 ACTR1A ACTR2 ACTR3 ADAM10 ADAMTSL4
ADAP1 ADAR ADD1 ADD3 ADK ADNP ADRM1 AFDN AFG2A AFG2B AFG3L2 AGFG1 AGK AGL AGO1 AGO2 AGO3 AGPAT5 AGPS AGR2 AGRN AHCY AHNAK AIDA AIFM1
AIMP1 AIMP2 AIP AKAP1 AKAP10 AKAP11 AKAP8 AKAP9 AKR1C1 AKR7A2 AKT1 AKT1S1 ALAD ALB ALDH16A1 ALDH18A1 ALDH1B1 ALDH1L2 ALDH2 ALDH3A2 ALDH9A1 ALDOA ALDOC ALKBH7 ALYREF
AMOT AMOTL1 AMPD1 ANAPC1 ANAPC2 ANAPC7 ANGPT2 ANK2 ANKAR ANKRD11 ANKRD17 ANKRD18A ANLN ANP32A ANP32B ANPEP ANXA1 ANXA11 ANXA2 ANXA3 ANXA4 ANXA5 ANXA6 ANXA7 ANXA9
AP1B1 AP1G1 AP1M2 AP2A1 AP2A2 AP2B1 AP2M1 AP2S1 AP3B1 AP3B2 AP3D1 AP3S1 APBB1 APBB1IP APEH APEX1 API5 APLP1 APOB APOBEC3B APOBEC3C APOL2 APP AQR ARAP1
ARCN1 ARF1 ARF3 ARF4 ARF5 ARF6 ARFGEF2 ARFIP1 ARG1 ARGLU1 ARHGAP1 ARHGAP17 ARHGAP21 ARHGAP32 ARHGAP35 ARHGAP4 ARHGAP8 ARHGDIB ARHGEF1 ARHGEF10L ARHGEF11 ARHGEF12 ARHGEF2 ARHGEF5 ARHGEF6
ARHGEF7 ARID1A ARL1 ARL2 ARL6IP1 ARL8A ARMC10 ARPC1A ARPC2 ARPC3 ARPC4 ARPC5 ARPC5L ARR3 ARRB1 ARRB2 ARSB ASAH1 ASCC2 ASNS ASPH ASPSCR1 ATAD1 ATAD3A ATAD3B
ATAD3C ATG12 ATG14 ATG16L1 ATG3 ATG4B ATG5 ATG7 ATG9A ATIC ATL3 ATM ATP12A ATP1A1 ATP1A2 ATP1A3 ATP1A4 ATP2A1 ATP2A2 ATP2A3 ATP2B1 ATP2B2 ATP2B3 ATP2B4 ATP4A
ATP5F1A ATP5F1B ATP5F1C ATP5ME ATP5MF ATP5MG ATP5PO ATP6V0C ATP6V0D1 ATP6V1A ATP6V1B2 ATP6V1C1 ATP6V1C2 ATP6V1D ATP6V1E1 ATP6V1G1 ATP6V1G2 ATP6V1H ATP9A ATR ATRX ATXN10 ATXN2L AURKA AURKB
AXIN1 AZI2 B3GAT3 BABAM1 BABAM2 BACH2 BAG2 BAG6 BANK1 BASP1 BAZ1A BAZ1B BCAP29 BCAP31 BCAS2 BCCIP BCKDHA BCL7C BCLAF1 BECN1 BET1 BID BIN1 BLM BLOC1S5
BLOC1S6 BLVRB BMP2K BOLA2 BPNT1 BRD2 BRD4 BRD7 BRD8 BRI3BP BRIX1 BROX BSN BTAF1 BUB1 BUB1B BUB3 BYSL BZW1 BZW2 C10orf90 C11ORF48 C11orf58 C18orf32 C1QBP
CAB39 CACNA1S CACYBP CAD CADPS2 CALB1 CALCOCO2 CALD1 CALM1 CALML3 CALML5 CALR CALU CAMK1D CAMK2D CAMK2G CAMKK2 CAND1 CANX CAP1 CAPG CAPN1 CAPN2 CAPNS1 CAPRIN1
CAPZA1 CAPZA2 CAPZB CARD10 CARD9 CARM1 CARS1 CASK CASP10 CASP3 CASP4 CAT CAVIN1 CBL CBLB CBR1 CBR3 CBS CBX3 CBX5 CCAR1 CCDC22 CCDC50 CCM2L CCNB1
CCND1 CCNT1 CCR5 CCT2 CCT3 CCT4 CCT5 CCT6A CCT7 CCT8 CD163 CD2AP CD44 CD46 CD59 CD81 CD9 CDC16 CDC20 CDC23 CDC27 CDC37 CDC42 CDC42BPB CDC5L
CDC73 CDH1 CDIPT CDK1 CDK12 CDK13 CDK2 CDK3 CDK4 CDK5 CDK5RAP3 CDK7 CDK9 CDKN2AIP CELF2 CENPF CENPV CEP170 CEP250 CEP290 CES2 CFL1 CFL2 CFTR CHCHD3
CHD1L CHD3 CHD4 CHD7 CHD8 CHEK1 CHERP CHI3L1 CHLSN CHMP1A CHMP1B CHMP2A CHMP4B CHMP5 CHP1 CHUK CIRBP CISD2 CKAP4 CKAP5 CKB CKM CKMT1A CLASP1 CLASP2
CLDN3 CLEC4M CLGN CLIC1 CLIC2 CLIC5 CLINT1 CLNS1A CLP1 CLPX CLTA CLTB CLTC CLTCL1 CNBP CNDP2 CNGA3 CNN2 CNOT1 CNOT10 CNOT11 CNOT12 CNOT3 CNOT9 CNPY3
CNTNAP2 COASY COG1 COG3 COG4 COG6 COL8A1 COLGALT1 COMMD3 COMMD5 COMT COPA COPB1 COPB2 COPE COPG1 COPG2 COPRS COPS2 COPS3 COPS4 COPS5 COPS6 COPS7A COPS7B
COPS8 COPZ1 CORO1B CORO1C CORO7 COXFA4 CPA1 CPLX1 CPNE1 CPNE3 CPNE8 CPOX CPS1 CPSF1 CPSF2 CPSF3 CPSF4 CPSF6 CPSF7 CPT1A CREBBP CRISPLD2 CRKL CRYAB CS
CSDE1 CSE1L CSK CSN2 CSNK1A1 CSNK1A1L CSNK2A1 CSNK2A2 CSNK2B CST4 CSTB CSTF3 CTNNA1 CTNNB1 CTNND1 CTPS1 CTPS2 CTR9 CTSA CTSD CTTN CUL1 CUL2 CUL3 CUL4A
CUL4B CUL5 CWC15 CXCR4 CYB5R4 CYCS CYFIP1 CYFIP2 CYP2C8 CYP4Z2P CYRIA CYRIB CYTH1 CYTH2 CYTH3 DAB2 DAGLB DAPK3 DARS1 DARS2 DAZAP1 DBN1 DBT DCAF1 DCD
DCPH1 DCTN1 DCTN2 DCTN3 DDAH1 DDB1 DDOST DDR1 DDX1 DDX17 DDX18 DDX19A DDX19B DDX20 DDX21 DDX23 DDX27 DDX39A DDX39B DDX3X DDX3Y DDX4 DDX41 DDX42 DDX46
DDX47 DDX5 DDX50 DDX54 DDX6 DECR1 DEK DEPDC7 DES DGAT2L7P DGKE DGKG DGKH DGKK DGKQ DGKZ DHCR24 DHCR7 DHRS2 DHX15 DHX16 DHX29 DHX30 DHX8 DHX9
DIAPH1 DIAPH3 DIDO1 DIMT1 DKC1 DLAT DLD DLST DMAP1 DMD DNAAF5 DNAH1 DNAH2 DNAH3 DNAJA1 DNAJA2 DNAJA3 DNAJB1 DNAJB11 DNAJB12 DNAJC10 DNAJC13 DNAJC7 DNAJC9 DNM1
DNM1L DNM2 DNM3 DNMBP DNMT1 DOCK1 DOCK2 DOCK5 DOCK6 DOCK7 DOCK8 DOK1 DPF2 DPY30 DPYSL2 DRC4 DRG1 DSC1 DSC2 DSG1 DSP DST DSTN DTD1 DTYMK
DUSP23 DUSP3 DUT DYNC1H1 DYNC1I2 DYNC1LI1 DYNC1LI2 DYNLL1 EBNA1BP2 ECH1 ECPAS ECSIT ECT2 EDC4 EEA1 EED EEF1A1 EEF1A1P5 EEF1A2 EEF1B2 EEF1D EEF1E1 EEF1G EEF2 EEFSEC
EFHD2 EFTUD2 EGFR EHD1 EHD4 EHMT1 EIF2AK4 EIF2B1 EIF2B2 EIF2B3 EIF2B4 EIF2B5 EIF2D EIF2S1 EIF2S2 EIF2S3 EIF3A EIF3B EIF3C EIF3D EIF3E EIF3F EIF3G EIF3H EIF3I
EIF3K EIF3L EIF3M EIF4A1 EIF4A2 EIF4A3 EIF4B EIF4E EIF4G1 EIF4G2 EIF4G3 EIF4H EIF5 EIF5A EIF5A2 EIF5AL1 EIF5B EIF6 ELAVL1 ELF2 ELMO1 ELMO2 ELMO3 ELP1 EMD
EMG1 EML4 ENAH ENO1 ENO2 ENO3 EP400 EPB41 EPB41L2 EPB41L3 EPB41L5 EPCAM EPDR1 EPHA2 EPN1 EPPK1 EPRS1 EPS15 EPS15L1 EPS8 EPS8L2 EPS8L3 ERAL1 ERAP1 ERC2
ERCC1 ERCC6L ERGIC1 ERGIC3 ERH ERLIN1 ERLIN2 ERRFI1 ESR1 ESYT1 ESYT2 ETF1 ETFA ETHE1 ETV6 EVI5 EWSR1 EXOC1 EXOC2 EXOC3 EXOC4 EXOC5 EXOC6 EXOC7 EXOC8
EXOSC10 EXOSC6 EXOSC9 EZR F7 FAAH FAF1 FAF2 FAHD1 FAM120A FAM234A FAM91A1 FANCD2 FANCI FAR1 FAR2 FARS2 FARSB FASN FAU FBL FBXO2 FBXO22 FBXO25 FCSK
FDFT1 FECH FEN1 FER FERMT1 FERMT2 FERMT3 FGD4 FH FHOD1 FIG4 FIP1L1 FIS1 FKBP1A FKBP4 FKBP8 FLCN FLG FLG2 FLII FLNA FLNB FLNC FLOT1 FLOT2
FMR1 FN1 FNBP1L FNIP1 FNTA FNTB FOLH1 FRMPD3 FSCN1 FTSJ3 FUBP1 FUBP3 FUS FYCO1 FYTTD1 G3BP1 G3BP2 G6PD GAA GABARAP GABARAPL1 GABARAPL2 GAK GALE GALK1
GANAB GAPDH GAR1 GARS1 GART GATAD2A GATAD2B GBE1 GBF1 GCN1 GDI1 GDI2 GEMIN2 GEMIN4 GEMIN5 GEMIN6 GET3 GET4 GFAP GFPT1 GFPT2 GIGYF2 GLMN GLRX3 GLUD1
GLYR1 GMFB GMPS GNA11 GNA12 GNA13 GNA14 GNAI1 GNAI2 GNAI3 GNAL GNAO1 GNAS GNAT3 GNB1 GNB2 GNB3 GNB4 GNE GNL2 GNL3 GNPAT GOLGA2 GOLGA7 GOLGB1
GOLIM4 GOLPH3 GOPC GOSR1 GOSR2 GOT1 GP1BB GPA33 GPC4 GPC6 GPI GPN1 GPRC5A GPS2 GRB10 GRB2 GRIN1 GRIPAP1 GRK2 GRK3 GRK5 GRWD1 GSDME GSK3A GSK3B
GSN GSPT1 GSTK1 GSTM1 GSTM3 GSTO1 GSTP1 GTF2B GTF2I GTF3C1 GTF3C2 GTF3C3 GTF3C4 GTF3C5 GTPBP1 GTPBP4 GUK1 GULP1 GYG1 GYS1 H1-0 H1-1 H1-10 H1-2 H1-3
H1-4 H1-5 H1-6 H2AC1 H2AC13 H2AC19 H2AC21 H2AC4 H2AC7 H2AX H2AZ2 H2BC11 H2BC12L H2BC13 H2BC17 H2BC21 H2BC5 H2BC7 H2BC9 H3-3A H3-4 H3C2 H4C6 HACD3 HADH
HADHA HADHB HARS1 HAT1 HAUS7 HAX1 HBA2 HBD HBE1 HBG1 HBG2 HBS1L HCFC1 HDAC1 HDAC2 HDAC5 HDAC6 HDHD5 HDLBP HEATR3 HEBP1 HEBP2 HELLS HGS HIC2
HIP1 HIP1R HIRA HIRIP3 HK2 HLA-A HLA-B HLA-C HLA-H HLTF HMGA1 HMGB1 HMGB2 HMGCS2 HNRNPA0 HNRNPA1 HNRNPA1L2 HNRNPA2B1 HNRNPA3 HNRNPAB HNRNPC HNRNPD HNRNPDL HNRNPF HNRNPH1
HNRNPH2 HNRNPH3 HNRNPK HNRNPL HNRNPM HNRNPR HNRNPU HNRNPUL1 HNRNPUL2 HOOK1 HP1BP3 HPRT1 HRNR HSD17B10 HSD17B12 HSD17B4 HSDL2 HSP90AA1 HSP90AA2P HSP90AA4P HSP90AB1 HSP90AB2P HSP90AB4P HSP90B1 HSPA12A
HSPA1B HSPA1L HSPA4 HSPA5 HSPA6 HSPA7 HSPA8 HSPA9 HSPB1 HSPD1 HSPE1 HSPG2 HSPH1 HTATSF1 HTR7 HTRA1 HTT HUWE1 HYOU1 IARS1 IARS2 IDH1 IDH2 IDI1 IDS
IFIT5 IFRD1 IFT54 IGF2BP1 IGF2BP2 IGF2BP3 IGF2R IGHG1 IGHG2 IGHM IGKV1-5 IGKV4-1 IK IKBIP IKBKB IKBKE IKBKG ILF2 ILF3 ILK ILKAP IMMT IMPDH2 INA INPP4B
INPP5D INPPL1 INTS1 INTS12 INTS13 INTS3 INTS6 INTS8 IPCEF1 IPO4 IPO5 IPO7 IPO8 IPO9 IQCB1 IQGAP1 IQGAP2 IQGAP3 IRAG1 IRAK2 IRS4 ISG15 IST1 ITGA11 ITGA2
ITGA3 ITGA4 ITGA5 ITGA6 ITGAV ITGB1 ITGB2 ITGB4 ITPK1 ITPR3 ITSN1 ITSN2 IVNS1ABP JAK1 JUP KANK2 KANSL1 KARS1 KBTBD3 KBTBD6 KCNAB1 KCTD12 KCTD3 KDM1A KEAP1
KHDRBS1 KHSRP KIDINS220 KIF11 KIF1A KIF1B KIF1C KIF20B KIF21A KIF26A KIF27 KIF2A KIF2C KIF3A KIF4A KIF5A KIF5B KIF5C KIFBP KIFC1 KLB KLC1 KLC2 KLC4 KMT2D
KMT5C KNL1 KNTC1 KPNA1 KPNA2 KPNB1 KRAS KRT1 KRT10 KRT13 KRT14 KRT15 KRT16 KRT17 KRT18 KRT19 KRT2 KRT24 KRT3 KRT31 KRT4 KRT5 KRT6A KRT6B KRT6C
KRT7 KRT73 KRT75 KRT76 KRT77 KRT78 KRT8 KRT80 KRT82 KRT9 KTI12 KTN1 KYAT3 KYNU LACTB LAMB2 LAMP1 LAMTOR1 LANCL1 LAP3 LARP1 LARP4 LARP4B LARS1 LAS1L
LASP1 LBR LCP1 LDHA LDHAL6A LDHB LDLRAP1 LENG9 LEO1 LETM2 LGALS1 LGALS3 LGALS3BP LGALS4 LGALS7B LGMN LGR4 LGR5 LIMA1 LIMS1 LIN7C LLGL2 LMAN2 LMNA LMNB1
LMO7 LONP1 LOX LPCAT1 LPCAT2 LRBA LRCH4 LRP10 LRP11 LRP1B LRP4 LRPPRC LRRC1 LRRC40 LRRC47 LRRC57 LRRC59 LRRC8C LRRFIP1 LRRFIP2 LRWD1 LSM12 LSM2 LSM3 LTN1
LUC7L2 LUC7L3 LUZP1 LUZP2 LYAR LYPLA2 LYZ M6PR MACC1 MACF1 MACROH2A1 MAD1L1 MAD2L1 MAG MAGED2 MAGEE2 MAGOH MAN1B1 MAP1A MAP1B MAP2 MAP2K2 MAP2K3 MAP2K4 MAP2K7
MAP3K1 MAP3K11 MAP3K14 MAP3K3 MAP3K7 MAP4 MAP7 MAPK1 MAPK14 MAPK3 MAPK7 MAPK8 MAPK8IP3 MAPKAPK2 MAPKAPK3 MAPRE1 MAPRE2 MARCKS MARCKSL1 MARK1 MARK2 MARK3 MARK4 MARS1 MATR3
MBD3 MBNL1 MBP MCM2 MCM3 MCM4 MCM5 MCM6 MCM7 MDH1 MDH2 MDM2 MDN1 MED12 MED12L MED14 MED16 MED4 MELK MEMO1 MEN1 MET METTL13 MFAP4 MIDEAS
MIF MINPP1 MKI67 MLEC MLH1 MLKL MME MOB1A MOGS MORF4L1 MORF4L2 MOSPD2 MOV10 MPP1 MPP2 MPRIP MRE11 MROH1 MRPL13 MRPL16 MRPL19 MRPL43 MRPL44 MRPS18B MRPS23
MRPS25 MRPS28 MRPS34 MRPS6 MRPS9 MRTO4 MSH2 MSH6 MSI2 MSN MSR1 MTA2 MTA3 MTDH MTHFD1 MTOR MTREX MVB12A MVP MX1 MYBBP1A MYBPC3 MYG1 MYH1 MYH10
MYH11 MYH13 MYH14 MYH2 MYH3 MYH7 MYL12A MYL12B MYL3 MYL4 MYL6 MYL6B MYL9 MYLK MYLK2 MYLK3 MYO15B MYO18A MYO1A MYO1B MYO1C MYO1D MYO1E MYO1F MYO3B
MYO6 MYO7B MYOCD MYOF MYOM1 MYOM2 NAA10 NAA15 NACA NACC1 NADSYN1 NANS NAP1L1 NAP1L4 NAPA NAPG NARS1 NAT10 NBN NBR1 NCAPD2 NCAPG NCAPH NCBP1 NCCRP1
NCKAP1 NCKAP1L NCKIPSD NCOA3 NCOA7 NCOR1 NCOR2 NCSTN NDC80 NDUFA10 NDUFA2 NDUFA5 NDUFA9 NDUFB4 NDUFS1 NDUFS3 NDUFV2 NECAP2 NEDD4 NEFM NEK9 NELFB NELFCD NEXN NF1
NFIC NFKB2 NHERF1 NHP2 NIBAN1 NIBAN2 NIF3L1 NIP7 NIPBL NIPSNAP1 NIPSNAP2 NISCH NKTR NME1 NME2 NNT NOLC1 NOMO1 NONO NOP10 NOP2 NOP53 NOP56 NOP58 NPEPPS
NPM1 NQO1 NQO2 NR2C2 NR2F2 NR2F6 NRAS NRBF2 NRBP1 NRDC NRG1 NSDHL NSF NSMAF NSMCE3 NSUN2 NSUN5 NTPCR NUAK1 NUCKS1 NUCLEOLIN NUDC NUDT1 NUDT21 NUDT3
NUDT4 NUF2 NUMA1 NUP107 NUP153 NUP155 NUP188 NUP205 NUP210 NUP214 NUP37 NUP50 NUP88 NUP93 NXF1 OCIAD2 OFD1 OGDH OGDHL OLA1 OPA1 OPLAH ORC2 ORC3 OSBP
OSBPL10 OTUB1 OTUD4 OTUD6B OTULINL OVGP1 OXCT1 OXSR1 P4HB PA2G4 PABPC1 PABPC3 PABPC4 PABPN1 PAF1 PAFAH1B1 PAFAH1B2 PAFAH1B3 PAICS PAK1 PAK4 PAK5 PALM2AKAP2 PAN2 PARP1
PARP4 PARVA PARVB PAWR PAXIP1 PBRM1 PCBD1 PCBP1 PCBP2 PCBP3 PCF11 PCK2 PCM1 PCMT1 PCNA PCNT PCP4 PCP4L1 PDAP1 PDCD10 PDCD4 PDCD5 PDCD6 PDCD6IP PDE4D
PDE4DIP PDHA1 PDHB PDIA3 PDIA4 PDIA5 PDIA6 PDLIM5 PDLIM7 PDPK1 PDS5A PDS5B PDXK PDZD8 PEA15 PEBP1 PELO PELP1 PES1 PFDN2 PFKFB2 PFKFB3 PFKL PFKM PFKP
PFN1 PFN2 PGAM1 PGAM2 PGAM4 PGAM5 PGD PGK1 PGM2 PHACTR4 PHB1 PHB2 PHF5A PHGDH PHKA2 PHLDB1 PHLDB2 PHLPP1 PI4KA PICALM PIGK PIGS PIK3C2A PIK3C2B PIK3C3
PIK3CA PIK3CB PIK3CG PIK3R1 PIK3R2 PIK3R3 PIK3R4 PIM1 PIN1 PIP PIP4K2C PITPNA PITPNB PKLR PKM PKN1 PKN2 PKP1 PKP3 PLA1A PLA2G4A PLA2G4B PLAA PLCB3 PLCD3
PLEC PLEK2 PLEKHA2 PLEKHA5 PLEKHA7 PLEKHF2 PLEKHG3 PLEKHH1 PLIN3 PLK1 PLLP PLOD1 PLOD3 PLRG1 PLS1 PLS3 PLXNB2 PNN PNP POF1B POGZ POLD1 POLE POLR1A POLR1B
POLR1C POLR1E POLR1F POLR1G POLR2A POLR2B POLR2C POLR2E POLR2G POLR3D POLR3E POP1 POTEE POTEH POTEKP PPA1 PPA2 PPFIA1 PPIA PPIB PPID PPIH PPIL1 PPL PPM1A
PPM1B PPM1D PPP1CA PPP1CB PPP1CC PPP1R12A PPP1R7 PPP1R9B PPP2CA PPP2CB PPP2R1A PPP2R1B PPP2R2A PPP2R2B PPP2R2D PPP3CA PPP3R1 PPP4R3A PPP5C PPP6R3 PPT1 PRAF2 PRCC PRDX1 PRDX2
PRDX3 PRDX4 PRDX6 PRKAA1 PRKAA2 PRKAB1 PRKAB2 PRKACA PRKACB PRKAG1 PRKAG2 PRKAR1A PRKAR1B PRKAR2A PRKCA PRKCB PRKCD PRKCE PRKCI PRKCSH PRKD2 PRKDC PRMT1 PRMT5 PRP4K
PRPF19 PRPF3 PRPF31 PRPF38B PRPF39 PRPF4 PRPF40A PRPF6 PRPF8 PRPH PRPS2 PRR4 PRRC1 PRRC2C PRSS3 PRXL2A PSAT1 PSEN1 PSIP1 PSMA1 PSMA2 PSMA3 PSMA4 PSMA5 PSMA6
PSMA7 PSMB1 PSMB2 PSMB3 PSMB4 PSMB5 PSMB6 PSMB7 PSMC1 PSMC2 PSMC3 PSMC4 PSMC5 PSMC6 PSMD1 PSMD11 PSMD12 PSMD13 PSMD14 PSMD2 PSMD3 PSMD4 PSMD6 PSMD7 PSMD9
PSME3 PSMG1 PSMG2 PSPC1 PSTPIP2 PTBP1 PTBP2 PTBP3 PTCH2 PTER PTGES2 PTGES3 PTGFRN PTK2 PTK2B PTMA PTP4A1 PTPA PTPN1 PTPN11 PTPN12 PTPN23 PTPN6 PTPN9 PTPRA
PUF60 PUM1 PUM2 PURA PUS1 PWP1 PXN PYCR1 PYCR2 PYGB QARS QDPR QKI QPCT QPCTL RAB10 RAB11A RAB11B RAB11FIP5 RAB13 RAB14 RAB15 RAB17 RAB18 RAB19
RAB1A RAB21 RAB23 RAB2A RAB33B RAB35 RAB39A RAB3C RAB3GAP1 RAB43 RAB5A RAB5B RAB5C RAB6A RAB7A RAB8A RAB9A RABAC1 RABEP1 RABL3 RABL6 RAC1 RAC2 RACGAP1 RACK1
RAD18 RAD21 RAD50 RAE1 RAI14 RALA RALB RALY RAN RANBP1 RANBP17 RANBP2 RANBP6 RANBP9 RANGAP1 RAP1A RAP1B RAP1GDS1 RAP2B RAP2C RAPGEF4 RARS1 RASL11A RAVER1 RBBP4
RBBP5 RBBP6 RBBP7 RBM10 RBM12 RBM14 RBM15 RBM17 RBM28 RBM3 RBM34 RBM39 RBM4 RBM45 RBM7 RBMX RBMXL2 RBX1 RCBTB1 RCC1 RCC2 RCN2 RCOR1 RDX REPS1
RFC2 RFC3 RFC4 RFC5 RFX1 RFX5 RGS3 RHEB RHOA RHOB RHOC RHOG RHOT1 RHOT2 RIF1 RIGI RIMS1 RING1 RINT1 RIOK1 RIPK2 RMND1 RNF130 RNF17 RNF2
RNF32-DT RNH1 RNPEP RO60 ROCK1 ROCK2 RPA1 RPA2 RPA3 RPL10 RPL10A RPL10L RPL11 RPL12 RPL13 RPL13A RPL14 RPL15 RPL17 RPL18 RPL18A RPL19 RPL21 RPL22 RPL23
RPL23A RPL24 RPL26 RPL27 RPL27A RPL28 RPL29 RPL3 RPL30 RPL31 RPL32 RPL35 RPL35A RPL36 RPL36A RPL36AL RPL37A RPL38 RPL4 RPL5 RPL6 RPL7 RPL7A RPL8 RPLP0
RPLP0P6 RPLP1 RPLP2 RPN1 RPN2 RPRD1B RPS10 RPS11 RPS12 RPS13 RPS14 RPS15 RPS15A RPS16 RPS17 RPS18 RPS19 RPS2 RPS20 RPS21 RPS23 RPS24 RPS25 RPS26 RPS27
RPS28 RPS29 RPS3 RPS3A RPS4X RPS4Y1 RPS5 RPS6 RPS6KA1 RPS6KA2 RPS6KA3 RPS6KA4 RPS6KA5 RPS6KA6 RPS6KB2 RPS7 RPS8 RPS9 RPSA RPTN RRAS RRAS2 RRBP1 RRM1 RRP12
RRP1B RSF1 RSL1D1 RSU1 RTCA RTCB RTN3 RTRAF RUBCN RUBCNL RUVBL1 RUVBL2 RXRB S100A11 S100A16 S100A2 S100A4 S100A6 S100A7 S100A8 S100A9 S100P SACK1F SACK1H SACM1L
SAFB SAFB2 SAG SAMHD1 SAR1A SAR1B SARNP SARS1 SART1 SART3 SCAF8 SCAMP1 SCAMP2 SCAMP3 SCAP SCARB2 SCCPDH SCFD1 SCFD2 SCIN SCP2 SCRIB SCYL1 SCYL2 SDC3
SDCBP SDF4 SDHA SDHB SEC16A SEC22B SEC23A SEC23B SEC24A SEC24B SEC24C SEC31A SEC31B SEC61A1 SEC61B SEC63 SEH1L SEL1L SELENBP1 SENP3 SEPTIN10 SEPTIN11 SEPTIN14 SEPTIN2 SEPTIN7
SEPTIN8 SEPTIN9 SERBP1 SERPINA12 SERPINB1 SERPINB12 SERPINB13 SERPINB2 SERPINB3 SERPINB4 SERPINB6 SERPINB8 SERPINH1 SET SETD3 SETX SF1 SF3A1 SF3A2 SF3A3 SF3B1 SF3B2 SF3B3 SF3B4 SFI1
SFN SFPQ SFT2D3 SFXN1 SFXN3 SGK3 SGPL1 SGTA SH3BGRL2 SH3BP1 SH3GL2 SH3GLB1 SH3GLB2 SHB SHC1 SHMT2 SHOC2 SHROOM3 SIGMAR1 SIK2 SIK3 SIN3A SIPA1 SIRT7 SKP1
SLC16A1 SLC1A5 SLC25A1 SLC25A12 SLC25A13 SLC25A24 SLC25A3 SLC25A33 SLC25A4 SLC25A5 SLC27A4 SLC2A1 SLC30A9 SLC3A2 SLC5A3 SLC7A5 SLIRP SLK SMAD2 SMAD4 SMAP2 SMARCA2 SMARCA4 SMARCA5 SMARCAD1
SMARCB1 SMARCC1 SMARCC2 SMARCD1 SMARCE1 SMC1A SMC2 SMC3 SMC4 SMCHD1 SMG1 SMN2 SMU1 SNAP23 SNAP29 SNAPC4 SNAPIN SND1 SNF8 SNPH SNRNP200 SNRNP40 SNRNP70 SNRPA SNRPA1
SNRPB SNRPB2 SNRPC SNRPD1 SNRPD2 SNRPD3 SNRPE SNRPF SNRPG SNU13 SNUPN SNW1 SNX1 SNX12 SNX13 SNX14 SNX2 SNX3 SNX4 SNX5 SORBS1 SOS1 SP1 SPAG17 SPATA24
SPATA7 SPECC1 SPECC1L SPEN SPG7 SPIN1 SPIN3 SPINDOC SPR SPTAN1 SPTBN1 SQOR SQSTM1 SRBD1 SREK1 SRI SRM SRP14 SRP19 SRP54 SRP68 SRP72 SRP9 SRPK1 SRPK2
SRPRA SRRM1 SRRM2 SRRT SRSF1 SRSF10 SRSF11 SRSF2 SRSF3 SRSF4 SRSF5 SRSF6 SRSF7 SRSF9 SSB SSBP1 SSR4 SSRP1 SSUH2 ST13 ST13P4 STAB1 STAG1 STAG2 STAM
STAMBPL1 STAP1 STARD10 STARD5 STAT1 STAT3 STAT5B STAU1 STBD1 STEAP3 STIP1 STK10 STK24 STK3 STK33 STK38 STK38L STK4 STMN1 STOM STOML2 STON2 STRAP STRN3 STX12
STX16 STX17 STX18 STX3 STX4 STX5 STX7 STXBP1 STXBP2 STXBP3 STXBP5 SUB1 SUGT1 SUMO1 SUMO2 SUMO3 SUN2 SUPT16H SUPT5H SUPV3L1 SURF4 SVIL SVOPL SWAP70 SYK
SYMPK SYN2 SYNCRIP SYNE1 SYNE2 SYNJ2BP SYNPO TAB1 TAF12 TAF15 TAF5L TAF9 TAGLN2 TALDO1 TANC2 TANK TAOK1 TAOK2 TAP1 TAP2 TARDBP TARS1 TBC1D15 TBC1D2B TBC1D4
TBK1 TBKBP1 TBL1XR1 TBL2 TCERG1 TCOF1 TCP1 TEC TECPR1 TECR TENM3 TERF1 TERF2 TEX10 TF TFAM TFG TFRC TGIF2LY TGM1 TGM2 TGM3 THAP1 THBS1 THEM6
THOC1 THOC2 THRAP3 TIA1 TIAL1 TIMM44 TIMM50 TJP1 TJP2 TK1 TKFC TKT TLN1 TLN2 TM9SF1 TMED10 TMED2 TMED9 TMEM109 TMEM160 TMEM33 TMOD1 TMOD2 TMOD3 TMPO
TMT1A TMX1 TNFAIP2 TNFAIP8 TNFRSF1A TNFRSF1B TNIK TNK1 TNK2 TNKS TNPO1 TNPO2 TNRC6B TOM1 TOMM34 TOP1 TOP2A TOP2B TOX4 TP53BP1 TP53BP2 TP53I3 TPD52 TPD52L2 TPI1
TPM1 TPM2 TPM3 TPM4 TPP1 TPR TPT1 TPX2 TRA2A TRAF4 TRAP1 TRAPPC3 TRAPPC4 TRIM21 TRIM24 TRIM25 TRIM28 TRIM72 TRIP12 TRIP13 TRMT1L TRPM6 TRPM7 TRPV4 TRRAP
TRUB1 TSC2 TSG101 TSGA10 TSLIG3B TSPAN8 TTC39B TTC9C TTK TTLL12 TTN TUBA1A TUBA1B TUBA1C TUBA3C TUBA3E TUBA4A TUBA4B TUBA8 TUBAL3 TUBB TUBB1 TUBB2A TUBB2B TUBB3
TUBB4A TUBB4B TUBB6 TUBB8 TUBG1 TUBGCP2 TUBGCP3 TUBGCP4 TUFM TUT1 TWF1 TWF2 TXLNA TXLNG TXN TYMS U2AF1 U2AF2 U2SURP UACA UBA1 UBA5 UBA52 UBA7 UBAC2
UBAP2L UBASH3B UBB UBC UBD UBE2K UBE2L3 UBE2M UBE2N UBE2NL UBE2O UBE2Q1 UBE2S UBE2V1 UBE3A UBE3B UBE3C UBL4A UBL5 UBN1 UBQLN1 UBQLN2 UBR4 UBR5 UBTF
UBXN1 UCHL1 UCHL3 UCHL5 UCK2 UGDH UHRF1 ULK3 UMPS UNC45A UNC93B1 UPF1 UPF2 UQCRC2 URGCP URI1 USE1 USH1C USO1 USP1 USP10 USP15 USP24 USP39 USP4
USP42 USP45 USP48 USP8 USP9X UTP18 UTP3 UTRN UVRAG VAC14 VAMP2 VAMP3 VAMP7 VAMP8 VAPA VAPB VARS1 VASP VAV2 VAV3 VCAM1 VCL VCP VDAC1 VDAC2
VIM VIPAS39 VPS13D VPS16 VPS18 VPS25 VPS26A VPS28 VPS29 VPS33A VPS33B VPS35 VPS36 VPS37B VPS45 VPS4A VPS4B VPS51 VPS54 VRK1 VSNL1 VTA1 VTI1A VTN WAPL
WASF2 WASHC2A WASHC2C WASHC3 WASHC4 WASHC5 WASL WBP2 WBP4 WDR1 WDR11 WDR18 WDR26 WDR33 WDR36 WDR45B WDR48 WDR5 WDR6 WDR77 WDR82 WEE1 WIPI1 WIZ WNK1
WNK4 WRNIP1 XPO1 XPO4 XPO5 XPO6 XPO7 XPOT XRCC4 XRCC5 XRCC6 XRN2 YAE1 YARS1 YBEY YBX1 YBX3 YEATS4 YES1 YLPM1 YTHDC2 YTHDF2 YWHAB YWHAE YWHAG
YWHAH YWHAQ YWHAZ YY1 ZBTB7C ZC3H15 ZC3HC1 ZFPL1 ZFR ZFYVE1 ZMPSTE24 ZNF326 ZNF512B ZNF638 ZNFX1 ZRANB2 ZW10 ZWILCH ZWINT ZYX

Gene list: MYH9
myosin, heavy chain 9, non-muscle. This gene encodes a conventional non-muscle myosin; this protein should not be confused with the unconventional myosin-9a or 9b (MYO9A or MYO9B). The encoded protein is a myosin IIA heavy chain that contains an IQ domain and a myosin head-like domain which is involved in several important functions, including cytokinesis, cell motility and maintenance of cell shape. Defects in this gene have been associated with non-syndromic sensorineural deafness autosomal dominant type 17, Epstein syndrome, Alport syndrome with macrothrombocytopenia, Sebastian syndrome, Fechtner syndrome and macrothrombocytopenia with progressive sensorineural deafness. [provided by RefSeq, Dec 2011] (NCBI Entrez Gene Database, 4627)
Link: http://www.ncbi.nlm.nih.gov/gene/4627
